nemaline myopathy 9
Homo sapiens, GenCC gene-disease validity submissions

Identifier: MONDO:0014326

Genes (1):
- KLHL41 (kelch like family member 41): moderate (autosomal recessive, Ambry Genetics); moderate (autosomal recessive, ClinGen) PMID:24268659 PMID:28749478; strong (autosomal recessive, Labcorp Genetics (formerly Invitae)) PMID:24268659; strong (autosomal recessive, PanelApp Australia) PMID:24268659 PMID:28826497
